Organism: Homo sapiens
Source: HGNC gene groups

Members (8):
DDB2, ERCC2, ERCC3, ERCC4, ERCC5, POLH, XPA, XPC

Gene group: Xeroderma pigmentosum complementation groups (XP)
Xeroderma pigmentosum, or XP, is an autosomal recessive genetic disorder of DNA repair in which the ability to repair damage caused by ultraviolet (UV) light is deficient. :574 In extreme cases, all exposure to sunlight must be forbidden, no matter how small; as such, individuals with the disease are often colloquially referred to as children of the night. Multiple basal cell carcinomas (basaliomas) and other skin malignancies frequently occur at a young age in those with XP; metastatic malignant melanoma and squamous cell carcinoma are the two most common causes of death in XP victims. This disease involves both sexes and all races, with an incidence of 1:250,000 in the United States. XP is roughly six times more common in Japanese people than in other groups.  Normally, damage to DNA in epidermal cells occurs during exposure to UV light. The absorption of the high-energy light leads to the formation of pyrimidine dimers, namely cyclobutane-pyrimidine dimers and pyrimidine-6-4-pyrimidone photoproducts. In a healthy, normal human being, the damage is first excised by endonucleases. DNA polymerase then repairs the missing sequence, and ligase 'seals' the transaction. This process is known as nucleotide excision repair. References: PMID:22217736.
Identifier: HGNC group 1125
Parent terms: subgroup of Nucleotide excision repair
